bundle of His cell action potential (GO:0086043)
Homo sapiens, miEAA, GO Annotations indirect mature

microRNAs (1):
- hsa-miR-192-5p
